# Positive Regulation of Phosphorylation (GO:0042327)

Organism: Homo sapiens
Source: Enrichr library GO Biological Process 2026
Set type: genes annotated to a Gene Ontology biological process
Resource: http://www.geneontology.org/

Genes (72):
IRGM MYDGF RALBP1 FGF19 RARRES2 WDFY2 LIMCH1 FZD7 STK4 KCTD20 CIB1 ATG14 PPIA MMP9 GRB10 IL34 ARRB1 MUSK THPO PELI2 KDR RSPO1 VEGFA SDCBP DSCAM
SEMA4D ANG FBH1 SIRT1 RASGRP1 FAM20A CSF1R C3 ZNF622 ZNF268 GLMN THBS1 CDKN1A PLAUR ODAM MT3 ERBB4 NPTN DSTYK EREG NIBAN1 GAS6 HDAC3 BMP2 BRAT1
RAC1 AKTIP XBP1 DHX34 LMO4 GPER1 PROM2 ZNF16 CIMAP3 EGFR CLIP3 TBX1 PIN1 FAXDC2 EGF RACK1 BMP4 MIF CARD14 ITLN1 FLT4 ACVR2A
